Organism: Mus musculus
Source: miEAA, GO Annotations indirect mature

microRNAs (10):
- mmu-miR-339-5p
- mmu-miR-694
- mmu-miR-431-5p
- mmu-miR-3082-5p
- mmu-miR-181a-5p
- mmu-miR-665-3p
- mmu-miR-669e-5p
- mmu-miR-10a-5p
- mmu-miR-10b-5p
- mmu-miR-139-5p

microRNA set: C-5 sterol desaturase activity (GO:0000248)
